Organism: Danio rerio
Source: Alliance of Genome Resources curated wild-type expression
Aspect: zebrafish anatomy

Genes expressed here (2):
- dlx4a (distal-less homeobox 4a): (Larval:Day 6, RNA in situ) PMID:16534783; (Larval:Day 4, RNA in situ) PMID:16534783; 2 more
- nkx3-2 (NK3 homeobox 2): (Larval:Days 7-13, RNA in situ) PMID:17948314

Structure: quadrate
The quadrate is the dorsal bone in the jaw joint with the anguloarticular of the lower jaw. Ossification of the quadrate, a cartilage bone, begins as a posteriorly projecting membranous spine between the symplectic cartilage and the preopercle (5.1 mm NL). The body of the quadrate ossifies first at the ball-and-socket articulation with the anguloarticular (6.5 mm). The adult quadrate is shaped roughly like an inverted triangle with a long, posteriorly projecting spine off its posteroventral edge. The presence of a posteroventral or posterior process of the quadrate is a synapomorphy of Teleostei.
Identifier: ZFA:0000621
Synonyms: quadrates
Parent terms: is a endochondral bone; part of palatoquadrate arch
